Organism: Homo sapiens
Source: ChEA3, ARCHS4 co-expression library
Content: the 300 genes whose expression follows the factor's most closely across public RNA-seq samples

Co-expressed genes (300):
PPP6R1 U2AF2 ZNF598 NEURL4 RAVER1 PRPF19 MOGS DCAF15 VARS1 TRIM28 MAZ CSNK1G2 UPF1 FBRS HNRNPL PES1 CAPN15 DNM2 HIRA PPP1R9B TFDP1 PCBP2 SF1 POLD1 NACC1
NELFB ATAD3A TMEM259 DAZAP1 RAB35 OGFR MTA2 TRAF7 HDGF GRK6 PRRC2A CLUH GRK2 NUP210 PCNX3 UBTF SART1 CSK SZRD1 SH3BP1 GNB2 CARM1 ATXN7L3 BAG6 NDOR1
PRKCSH STK11 DUS1L PKN1 REXO1 EHBP1L1 PBX2 INTS1 IRAK1 KLF16 HNRNPUL1 SF3A1 SRRT ACIN1 SMG5 GCN1 SMARCD2 PIEZO1 NOP9 PCBP1 INCENP ISY1-RAB43 ARHGDIA LMNB2 CPSF1
MYBBP1A TTLL12 EIF4G1 HCFC1 WDR81 SF3A2 ATXN2L SBNO2 RAB1B XAB2 EIF5A GATAD2A APH1A ERF CTDNEP1 DDX54 ANAPC2 BOP1 SSRP1 LDB1 TACC3 EDC4 DHX37 CHERP TYK2
ELF4 RPL23AP42 CPOX PSMD3 ARHGEF2 NOC2L BAX HNRNPUL2-BSCL2 HNRNPAB IMPDH1 CPSF7 KLF13 MYBL2 RPS6KA4 LRRC59 POM121 EIF3B RCC2 KIFC1 USP19 CLASRP MAP3K11 RECQL4 CCAR2 TKT
TAOK2 RAB5C KDM5C GANAB ZNF787 MED25 RBM38 EEF2 ZNF865 LMF2 RANGAP1 ALYREF SYMPK VASP NCLN KMT2B ZBTB7B IPO4 NOL6 CAD EML3 CIZ1 STRN4 AKT1 ZNF646
POLDIP2 AP2A1 RPL29 SLC4A2 ABCB10 TRIM25 WDR5 TELO2 SNRNP70 MCM5 FBXL19 EFHD2 SENP3 TCF3 ILF3 LMNB1 SEPTIN9 MAP2K2 INPPL1 NOP53 SCRIB RALY PNPLA6 PPP1R12C RPL8
GNAI2 ESRRA ARFGAP1 PPP1R18 PHF19 INO80E UBAC1 SH3BP5L PHRF1 ZDHHC5 MKNK2 ARAP1 FLII NCAPD2 ATP13A1 MYO9B PGAP6 FUS LONP1 POLRMT BLVRB XPO6 MARK2 YBX1 CLCN7
RNF40 CMTR1 WDTC1 SUPT6H NOP14 PABPC4 RPS2P5 RPUSD1 NADK SCAF1 MTA1 SNRPA TRIM10 NBEAL2 FURIN BSG RCC1 SLC1A5 TSPAN17 DHX38 TGFB1 E2F1 RPS6KA1 DHX34 WDR1
ARHGEF1 USP5 REPIN1 RPS2 HDAC7 AP1B1 LENG8 KEL CHPF2 EIF3C TLN1 BLTP2 CENPB SDF4 ANK1 HMBS ENTR1 RAD23A RARA UBE2M ARHGAP4 PPP1R14B PXN DENND4B CIC
RPL12 CCDC71 GLYR1 FAM120A RPL7A GIGYF1 FKBP4 EEF1D AKT1S1 ZYX SETD1A HSF1 EIF4H SIPA1 PRPF8 SBF1 GSK3A RNF126 ABCA7 MSN STAT6 PA2G4 SKIC2 FBRSL1 SPTA1
EPB42 CYBA PRR12 TATDN2 RBM42 RXRA LZTS2 ARHGEF18 ANKRD52 PHB2 IRF2BP1 NFKB2 SUN2 TMC6 THOP1 HYOU1 TEPSIN STIP1 NUP188 MAPKAPK2 RPL28 BAHD1 SIRPD FMNL1 CTDSP1

Transcription factor: E2F4 (E2F transcription factor 4)
